NONHSAG033092
Homo sapiens, miEAA, NPInter mature

microRNAs (9):
- hsa-miR-378a-5p
- hsa-miR-378b
- hsa-miR-378c
- hsa-miR-378d
- hsa-miR-378e
- hsa-miR-378f
- hsa-miR-378h
- hsa-miR-378i
- hsa-miR-422a
